positive regulation of phospholipase A2 activity (GO:0032430)
Homo sapiens, miEAA, GO Annotations indirect mature

microRNAs (29):
hsa-miR-5589-5p, hsa-miR-455-3p, hsa-miR-26b-5p, hsa-miR-155-5p, hsa-miR-7151-3p, hsa-miR-6516-5p, hsa-miR-124-3p, hsa-miR-6778-3p, hsa-miR-4327, hsa-miR-410-3p, hsa-miR-4698, hsa-miR-4468, hsa-miR-4731-5p, hsa-miR-25-5p, hsa-miR-335-5p, hsa-miR-150-5p, hsa-miR-6504-3p, hsa-miR-1281, hsa-miR-4800-3p, hsa-miR-619-5p, hsa-miR-6499-3p, hsa-miR-5089-5p, hsa-miR-4756-3p, hsa-miR-186-3p, hsa-miR-6506-5p,
hsa-miR-1228-3p, hsa-miR-552-3p, hsa-miR-1247-3p, hsa-miR-34a-5p
